GO term: metal ion transmembrane transporter activity
Species: Gallus gallus
Database: Gene Ontology annotations
Description: Enables the transfer of metal ions from one side of a membrane to the other.
Identifier: GO:0046873
Parent terms: is a monoatomic cation transmembrane transporter activity
Child terms with annotated genes: potassium ion transmembrane transporter activity (135); sodium ion transmembrane transporter activity (135); calcium ion transmembrane transporter activity (116); lead ion transmembrane transporter activity (1); magnesium ion transmembrane transporter activity (18); transition metal ion transmembrane transporter activity (36); metal cation:monoatomic cation antiporter activity (36)
Aspect: molecular function
Further genes annotated only to more specific terms: 353
Evidence codes: IEA electronic annotation

Genes annotated directly: enables, IEA (15):
- KCNJ12 (Potassium inwardly rectifying channel subfamily J member 12)
- KCNJ4 (Potassium inwardly rectifying channel subfamily J member 4)
- SLC11A1 (solute carrier family 11 member 1)
- SLC11A2 (solute carrier family 11 member 2)
- SLC12A2 (solute carrier family 12 member 2)
- SLC39A10 (solute carrier family 39 member 10)
- SLC39A11 (solute carrier family 39 member 11)
- SLC39A12 (solute carrier family 39 member 12)
- SLC39A13 (solute carrier family 39 member 13)
- SLC39A3 (solute carrier family 39 member 3)
- SLC39A5 (solute carrier family 39 member 5)
- SLC39A6 (solute carrier family 39 member 6)
- SLC39A8 (solute carrier family 39 member 8)
- SLC39A9 (solute carrier family 39 member 9)
- TMEM165 (transmembrane protein 165)
